spiperone
Rattus norvegicus, DrugCentral

Targets (24):
- Adra1a (adrenoceptor alpha 1A): pKi 8.14; gpcr
- Adra1b (adrenoceptor alpha 1B): pKi 8.89; gpcr
- Adra1d (adrenoceptor alpha 1D): pKi 7.66; gpcr
- Chrm1 (cholinergic receptor, muscarinic 1): pKi 4.3; gpcr
- Chrm2 (cholinergic receptor, muscarinic 2): pKi 4.3; gpcr
- Chrm3 (cholinergic receptor, muscarinic 3): pKi 4.3; gpcr
- Chrm4 (cholinergic receptor, muscarinic 4): pKi 4.3; gpcr
- Chrm5 (cholinergic receptor, muscarinic 5): pKi 4.3; gpcr
- Csn2 (casein beta): pKi 8.81; unclassified
- Drd1 (dopamine receptor D1): pKi 8.7; gpcr
- Drd2 (dopamine receptor D2): pKi 10.82; gpcr
- Drd3 (dopamine receptor D3): pKi 8.7; gpcr
- Drd4 (dopamine receptor D4): pKi 8.7; gpcr
- Drd5 (dopamine receptor D5): pKi 8.7; gpcr
- Htr1a (5-hydroxytryptamine receptor 1A): pKi 7.52; gpcr
- Htr1b (5-hydroxytryptamine receptor 1B): pKi 5.32; gpcr
- Htr1d (5-hydroxytryptamine receptor 1D): pKi 6.8; gpcr
- Htr1f (5-hydroxytryptamine receptor 1F): pKi 6.8; gpcr
- Htr2a (5-hydroxytryptamine receptor 2A): pKi 9; gpcr
- Htr2b (5-hydroxytryptamine receptor 2B): pKi 9.35; gpcr
- Htr2c (5-hydroxytryptamine receptor 2C): pKi 6; gpcr
- Htr6 (5-hydroxytryptamine receptor 6): antagonist; pKi 5.8; gpcr
- Htr7 (5-hydroxytryptamine receptor 7): pKi 8; gpcr
- Slc18a3 (solute carrier family 18 member A3): pKi 5.99; transporter
